N-acetylglucosamine metabolic process (GO:0006044)
Drosophila melanogaster, FlyEnrichr library GO Biological Process GeneRIF Predicted zscore

Set type: genes predicted for the term from their co-expression with genes already linked to it

Genes (39):
aop bowl Brf Dark Dredd ec Fas3 fj ft gbb Ge-1 Hem ihog Kdm2 kkv kto kug Lam mib1 mth mthl5 mys nesd Nrx-IV ptc
rod sd Ser SMC1 spi Src42A su(f) tara tefu Tollo mTor tsh Vang Wnt5
